pirenzepine
Homo sapiens, DSigDB

Evidence: ChEMBL activity

Targets (2):
- EHMT2 (euchromatic histone lysine methyltransferase 2): Potency 29934.9 nM
- CYP2D6 (cytochrome P450 family 2 subfamily D member 6 (gene/pseudogene)): AC50 31622.8 nM; Potency 31622.8 nM
